# FOXI1 (forkhead box I1)

Organism: Homo sapiens
Source: ChEA3 tissue library, heart
Content: genes co-expressed with the factor in samples of this tissue

Co-expressed genes (300):
OR2AT2P, RP11-12A20.11, UGT2B26P, CTD-2158P22.4, AL008723.1, ZNF705B, TUBA3GP, RPL32P9, OR2A25, RP11-364P2.2, CICP20, RP1-232L24.2, RP11-513O17.1, RP11-589M4.2, RP11-112J1.3, CRCT1, OR56A1, RP11-588H23.5, TP53TG3GP, SPRR1A, DNAJB8, AC087499.9, ABCD1P4, RP11-402L1.12, HORMAD2,
CYP2G2P, TTTY25P, AC083855.5, VN1R37P, CTC-260E6.9, RP3-522P13.1, AJ239318.1, R3HDM2P2, SEPTIN14P4, RP11-293F5.8, AF001550.9, IGHJ2, HMGN2P9, VENTXP7, RP5-1099C19.2, RP11-1267H10.4, OR10R2, RP11-481L19.3, OR5BR1P, AC125634.1, RP11-440I14.4, AC171558.1, OR5AN2P, OR10D1P, RP11-569D9.5,
OFD1P5Y, AC073150.6, FAM166AP3, LCE3D, TRAJ54, OR4A46P, FDPSP5, AC008694.3, DCDC2C, FAM25C, CH17-53B9.4, OR4C9P, RETNLB, UGT2B25P, TPTE2P4, SPATA20P1, OR5AK1P, RP11-570J4.1, ZSCAN5C, SLC22A12, LCE2C, RPL23AP55, RP11-578C11.2, OR7E46P, NXF4,
TRBV11-1, CTC-308K20.4, AC171558.2, OR5AK2, LSP1P2, VN1R104P, RP11-402P6.9, OR4C10P, RP11-597A11.4, XKRYP6, FAM86KP, RPSAP65, DAZ2, NPIPB1P, ST13P3, IGHVII-44-2, OR10J7P, OR7H2P, RP11-179A10.3, OR13Z2P, OR7E104P, RP11-69A21.2, RP11-351O2.2, LYLDT1, ARMH2,
AC018867.1, RP11-810K23.6, RP11-472G23.3, FCF1P4, USP9YP13, OR10Q1, DUXAP4, ST13P11, UOX, RP11-368M16.7, IGHJ3, OR4B2P, OR3A5P, OR1D3P, RP11-96L14.8, OR14A2, FGFR3P5, RPS10P16, ZSCAN5B, GABARAPL3, AC096579.13, RP11-166N6.3, RP11-645C24.4, AC006548.19, PSMA2P3,
SERPINB13, PGLYRP2, FAM236A, RP11-794C22.2, RP1-172H20.4, C11orf97, RBBP4P4, AC005041.11, OR5BD1P, GUSBP8, RP11-807E13.2, AP000343.1, RPL23AP69, UGT2B27P, CH17-184J24.1, HMGN2P47, LY6L, CCER1, RP11-170L3.4, RP13-52K8.1, RP1-20N18.10, AC006335.2, RPL23AP12, RP11-395L14.13, RP11-15B17.2,
RP11-274B21.5, RP11-215A19.2, NXF5, HMGN2P24, RP11-569A2.2, NCAPGP2, RP11-606M12.1, RP11-218C23.1, CRYZP2, XXYAC-YRM2136_A.2, CKS1BP7, IGLVIVOR22-2, VENTXP3, RP11-747H12.7, PTCHD3P3, RP11-294C11.11, RP11-294C11.3, NRBF2P3, RP11-748L13.7, RP11-522B15.6, RAC1P9, SERPINA15P, OR4A42P, ZSCAN5DP, PAGE5,
OR8B1P, XKRYP3, IGHV4-55, RP11-59H1.1, RP11-746M1.2, LORICRIN, HNRNPA1P35, FRG2DP, RP11-404O13.4, KRT31, RBMY2AP, OR4A45P, RAET1M, RP11-350E12.6, FAM25EP, CTC-457E21.10, RP11-546B8.6, RP11-133N21.12, OR10J2P, LCE1A, RPL23AP30, RP11-425D10.1, XXBAC-B33L19.15, IGLJ1, RP11-72I2.1,
RP11-218E15.1, RP11-146D12.6, RP11-327I22.3, RP11-368M16.6, OTOP3, RP11-690C23.4, RP11-307F22.2, CR392000.1, SYT14P1, SCGB2A2, RP11-973N13.5, KRT18P35, AHCYP8, RP11-424E7.6, TRAJ18, CTB-161M19.2, OR56A7P, GS1-21A4.2, RP11-459D22.1, AC004066.2, RP11-101P17.15, LARP7P2, RHOXF1P1, RP11-360D2.1, AC005255.3,
CTD-2302A16.2, IGHJ6, ABBA01000934.1, TAS2R62P, RP11-576N17.3, AC005822.1, UMOD, GKN3P, CYP4A27P, OR6F1, RP11-77K12.7, TRAV8-3, SETP15, OR1P1, WHR1B, CHIA, RP11-481A20.10, RP11-10F11.4, RPS12P23, RPL23AP20, AC114737.3, RP11-746M1.8, FDPSP4, OR4A40P, RP11-822E23.4,
RPL23AP88, AC064853.3, AC073464.11, PPP1R2P5, HMGN2P20, MED28P8, AC016991.1, OR5BT1P, KLK9, RP11-388E23.3, PRYP6, CTD-2104P17.1, RP4-710L4.2, OR1D5, MTRF1LP2, OR7E10P, RP11-618I10.1, KRT18P61, TAS2R1, FAM74A4, RPL7P60, NBPF22P, TRBV27, RP11-1006G14.5, MBL3P,
PRAMEF33, CTD-2542C24.14, OR51K1P, RP11-597M17.2, FKBP4P6, RP11-704M14.2, RPL23AP58, FAM30C, RP11-346C16.4, RP11-146E13.5, RP11-153M7.1, RP11-267J23.4, AC073464.7, CTD-2134P3.2, RP11-702H23.2, AC098826.5, RP11-15B24.5, IL9R, MRPL35P1, COX7BP2, RP11-708J19.3, OR56A3, AC005838.2, HSD3BP4, MRPL42P4
